Organism: Homo sapiens
Source: Enrichr library ARCHS4 TFs Coexp
Set type: genes whose expression correlates most with the named gene across public RNA-seq samples
Resource: http://amp.pharm.mssm.edu/archs4

Genes (299):
ADGRD2 ZNF268 PON3 RP11-624L12.1 LDHAL6CP EFCAB11 RP4-701O16.5 MPLKIP PCDHA9 RSRC1 ZNF99 OR7E126P ZNF969P PATE2 CEACAM22P RP11-586D19.1 SLFN12L KCNA7 MKRN9P WDR73 AC010886.2 MRPS5 RUNDC1 ABCB9 SLC52A1
RP11-343C2.7 VENTXP4 MRPL48 ZNF829 UQCRHL RP11-74M13.4 RP11-566K19.12 SMUG1 ZBTB8B C2orf92 TPTE2P2 ZNF570 MTRF1 TBCCD1 RP11-804M7.1 GTF2IP7 HYKK HAP1 CTC-281F24.3 LA16C-431H6.6 RP11-646I6.3 CEP76 MRPL54 RPL23AP17 TAMM41
RP5-1106E3.1 COMMD1 CIAO2AP2 RP11-567M21.3 VCF2 TAF9B RP11-217O12.1 TMEM209 ZNF788P OLA1P3 TMEM105 AC156455.2 MGAT4C CFAP97D1 RP11-597G23.1 HCAR1 RABGAP1L KCNV1 NOTO RPL3P2 HSCB AC009967.3 FBXO48 TERB1 PPP5D1P
CH17-264B6.3 RAD52 MTIF3 F2RL3 FAM74A4 NPFFR2 RADX VSIG1 SVBP RP11-111M22.2 ZNF430 RP11-302I18.1 ZNF891 CABP4 SENP8 GUSBP6 PAAF1 CCDC38 GEMIN6 REDIC1 AP1S3 ARGLU1 CA5A DZANK1 SIGLEC11
FUT1 RP11-740N7.4 AC005480.1 MAN1C1 DLEU1 RP11-484L7.1 SLC14A2 MAEL RPL7L1P1 ZNF396 ZNF835 RP11-339B9.1 LYPD5 HNRNPA1L3 LYRM4 LENG1 PRORSD1P RP11-270M14.1 TERF2 LRRC74B PHAX OTUD6A PLIN5 IARS2P1 MTCO1P25
GSTT4 GAPDHP20 RPL32P31 SFT2D3 AL353898.1 CTC-539A10.7 AP4S1 LGSN KRIT1 RPL29P25 SLC30A7 RP11-346I3.2 TSNAX PCBD2 DMC1 SRP19 PPY ZNF789 ZNF264 INGX ZNF583 RP11-2I17.1 STRC GLB1L3 PMCHL2
FAM221A MRRF FAM9B RP11-570L14.1 TMC1 AC145141.1 MRPL40 PTGES3L CTD-2554C21.2 STAG3L2 FOXL2NB DENND2A RPS26P8 RP11-175B9.3 PDE4C NOCT ZNF584 SEC14L1P1 ZNF665 KIR3DX1 SPATA6L EEF1B2P3 RP11-730A19.5 LDHBP1 GSTO2
HINFP PIGBOS1 NPFFR1 HNRNPA1P6 ZNF674 IZUMO2 CLTCL1 ASB18 FER1L5 ZNF257 NBEAP3 C4orf36 LETM2 CTD-2158P22.1 AP006285.1 EEF1GP5 CTD-2521M24.4 ZNF667 RP11-551L14.4 RP11-820K3.3 RPS26P6 CATIP ZNF766 ZNF713 TMEM41A
AP5S1 PCDH11Y HMGB1P8 TMEM170A MAGEB10 FLJ42102 AMD1P4 LINC03042 OR7D2 ZBTB25 AL365202.1 POU2F3 GLB1L FAHD1 GSG1 FAM9C AC013399.3 KIF6 TCEANC DDX50P1 VPS4A ZNF382 CATSPERB SRSF3 DNAH14
EFCAB3 HDHD2 UFSP2 CEP112 TMEM68 RP11-485M7.1 P2RX5-TAX1BP3 PHF20 RP11-10G12.1 AL049794.1 FMO6P FAAP24 TMC7 AC010287.1 RP11-972K6.1 PGBD4 ZNF660 RDH13 RBM11 C2orf81 PLEKHD1 PLCXD3 PAK6 PDZD7 PSMG4
NUGGC C1orf167 COPS4 OR7E46P YWHAQP5 INPP5B ZNF716 TAF8 EMC4 KB-1980E6.2 RPS6P20 RP11-15G8.1 ZNF850 RP11-134K1.2 LINC02210 TMEM213 RP11-648O15.1 TRPV3 PPY2P AC019181.3 WFDC1 GYG2P1 TSLIG3C PKD1L2 SKIC8
INTS2 RP11-307A17.2 PACRGL LINC02898 MOB4 RNFT2 QPCTL MYCBPAP SLIRP-OT1 AP006285.2 CH17-472G23.2 TLE2 RP11-231P20.2 CCDC200 TRIM73 ZNF7 C12orf43 MTBP ZNF611 AC110926.4 ARL17B RPL26P19 MTND2P29 PDCD6IPP2

Set: ZNF16 human tf ARCHS4 coexpression
